GO term: intrinsic apoptotic signaling pathway in response to oxidative stress
Species: Rattus norvegicus
Database: Gene Ontology annotations
Description: The series of molecular signals in which an intracellular signal is conveyed to trigger the apoptotic death of a cell. The pathway is induced in response to oxidative stress, a state often resulting from exposure to high levels of reactive oxygen species, and ends when the execution phase of apoptosis is triggered.
Identifier: GO:0008631
Synonyms: oxidative stress-induced intrinsic apoptotic signaling pathway
Parent terms: is a intrinsic apoptotic signaling pathway
Child terms with annotated genes: neuron intrinsic apoptotic signaling pathway in response to oxidative stress (2); intrinsic apoptotic signaling pathway in response to hydrogen peroxide (3)
Aspect: biological process
Evidence codes: IBA biological aspect of ancestor; IDA direct assay; IMP mutant phenotype; ISO sequence orthology; ISS sequence or structural similarity

Genes annotated directly (9):
- Aldh2 (aldehyde dehydrogenase 2 family member): involved in, IMP PMID:29589772
- Arl6ip5 (ARF like GTPase 6 interacting protein 5): involved in, ISO
- Diablo (diablo, IAP-binding mitochondrial protein): acts upstream of or within, ISO | involved in, IBA
- Diablol1 (diablo, IAP-binding mitochondrial protein like 1): acts upstream of or within, ISO | involved in, IBA
- Jak2 (Janus kinase 2): involved in, IMP PMID:15659221
- Map3k5 (mitogen-activated protein kinase kinase kinase 5): acts upstream of or within, ISO | involved in, IBA; ISO
- Mapt (microtubule-associated protein tau): involved in, IDA PMID:12420308
- Uaca (uveal autoantigen with coiled-coil domains and ankyrin repeats): acts upstream of or within, ISO | involved in, IBA
- Zfp622 (zinc finger protein 622): involved in, ISO

Genes annotated directly: acts upstream of or within, ISO (7):
Bcl2 Sod2 Rnf7 Gpx1 Pml Melk Cuedc2

Genes annotated directly: involved in, ISS; ISO (4):
Stk24, Cyp1b1, Gskip, Pdk1

Further genes annotated to more specific terms (4):
- Stk25 (serine/threonine kinase 25)
- Daxx (death-domain associated protein)
- Pdcd10 (programmed cell death 10)
- Map2k4 (mitogen activated protein kinase kinase 4)
